# SB 216763

Organism: Homo sapiens
Source: Harmonizome dataset CTD Gene-Chemical Interactions
Set type: chemical
Association: gene-chemical associations by manual literature curation
Measurement: association by literature curation

Genes (19):
- CDH1 (cadherin 1)
- PIK3CA (phosphatidylinositol-4,5-bisphosphate 3-kinase catalytic subunit alpha)
- GYS1 (glycogen synthase 1)
- ARNT (aryl hydrocarbon receptor nuclear translocator)
- SNAI1 (snail family transcriptional repressor 1)
- BBC3 (BCL2 binding component 3)
- RELA (RELA proto-oncogene, NF-kB subunit)
- CASP3 (caspase 3)
- AHR (aryl hydrocarbon receptor)
- CDKN1A (cyclin dependent kinase inhibitor 1A)
- GSK3B (glycogen synthase kinase 3 beta)
- AR (androgen receptor)
- CYP1A1 (cytochrome P450 family 1 subfamily A member 1)
- PARP1 (poly(ADP-ribose) polymerase 1)
- CTNNB1 (catenin beta 1)
- HSPA1A (heat shock protein family A (Hsp70) member 1A)
- CCND1 (cyclin D1)
- TP53 (tumor protein p53)
- BAX (BCL2 associated X, apoptosis regulator)

Link: http://ctdbase.org/detail.go?type=chem&acc=C417521
